# H322 Nuclear N3 30609389

Organism: Homo sapiens
Source: Enrichr library SubCell BarCode
Set type: proteins located in a subcellular compartment
Resource: http://www.subcellbarcode.org/

Genes (286):
AATF, ABT1, ADAR, AHCTF1, ALYREF, ARHGAP11A, ASH1L, ATAD2, ATAD2B, ATAD5, BAZ1B, BAZ2A, BAZ2B, BCLAF3, BMS1, BRD1, BRIX1, BRPF1, BRWD1, BYSL, CCDC59, CCDC86, CDC40, CDCA7L, CDCA8,
CDYL2, CEBPB, CEBPZ, CENPB, CENPC, CENPI, CENPN, CENPP, CENPQ, CENPU, CENPV, CENPW, CHD2, CHTOP, CTDSPL2, DCAF13, DDX10, DDX18, DDX21, DDX24, DDX27, DDX31, DDX50, DDX51, DDX52,
DDX54, DDX56, DEF6, DHX33, DKC1, DNTTIP2, DOT1L, EBNA1BP2, ELAVL1, ESF1, FBL, FLYWCH1, FSAF1, FTSJ3, FYTTD1, GAR1, GATA3, GLE1, GLYR1, GNL2, GNL3, GPANK1, GTPBP4, H1-0, H1-2,
H1-4, H1-5, H2AC21, H2AX, H2BC26, H3-7, HEATR1, HIRA, HMGN4, HNRNPA1, HNRNPA2B1, HNRNPA3, HNRNPC, HNRNPDL, HNRNPH3, HNRNPL, HNRNPR, HP1BP3, IKZF5, ILF2, IMP3, IMP4, INCENP, INO80, INO80B,
INO80D, INO80E, ITGB3BP, JDP2, KAT6A, KDM5A, KMT2A, KMT5A, KMT5B, KNOP1, KRI1, KRR1, LAS1L, LCOR, LEMD3, LMNB2, MACROH2A1, MACROH2A2, MAFG, MAFK, MAK16, MATR3, MBD1, MECP2, MEN1,
MIS18BP1, MKI67, MPHOSPH10, MTF2, MYBBP1A, MYEF2, NAT10, NCBP3, NGDN, NHP2, NIFK, NIP7, NKRF, NOC2L, NOC3L, NOC4L, NOL10, NOL11, NOL6, NOL7, NOL8, NOL9, NOP10, NOP2, NOP53,
NOP56, NOP58, NOVA2, NRM, NSA2, NSD2, NUP133, NUP155, NUP160, NUP205, NUP210, NUP42, NUP93, NVL, ORMDL3, PAK1IP1, PBRM1, PDCD11, PHF14, PHF2, PHIP, PINX1, PNN, POLR1B, POLR1H,
POM121, PRR14, PUM3, PWP2, PWWP2A, RAI1, RALY, RALYL, RBM19, RBM28, RBM34, RBM45, RBM5, RBMX, RBMXL1, RCL1, REXO4, RGS7, RNF6, RNPS1, RPF1, RPF2, RPL7L1, RRP1, RRP12,
RRP1B, RRP36, RRP7A, RRP8, RRP9, RRS1, RSF1, RSL1D1, RSL24D1, SAFB, SAFB2, SAP18, SCAF1, SENP1, SENP3, SLTM, SMARCA1, SMARCA5, SMPD4, SNU13, SON, SOX11, SPEN, SPOPL, SRFBP1,
SRSF9, STRBP, SUGP2, SUN1, SUN2, SURF6, SUV39H1, SUV39H2, SYNE2, SYNE3, SYNE4, TASOR, TBL3, TEX10, TFAP2C, TMEM201, TMEM209, TOR1AIP1, TRA2A, TRA2B, TRIM27, TTF1, UBN1, UBN2, URB1,
URB2, USP36, USP42, UTP11, UTP14A, UTP15, UTP18, UTP20, UTP3, UTP4, WDR18, WDR3, WDR36, WDR43, WDR46, WDR75, XPC, ZBTB38, ZC3H11A, ZC3H3, ZCCHC10, ZCCHC7, ZFR, ZFX, ZFY,
ZMYND11, ZNF174, ZNF280C, ZNF326, ZNF337, ZNF397, ZNF462, ZNF512, ZNF646, ZNF799, ZNF865
